GO term: cellular response to brain-derived neurotrophic factor stimulus
Species: Gallus gallus
Database: Gene Ontology annotations
Description: A process that results in a change in state or activity of a cell (in terms of movement, secretion, enzyme production, gene expression, etc.) as a result of a brain-derived neurotrophic factor stimulus.
Identifier: GO:1990416
Synonyms: cellular response to BDNF stimulus
Parent terms: is a cellular response to nerve growth factor stimulus
Aspect: biological process
Evidence codes: IBA biological aspect of ancestor

Genes annotated directly (1):
- NTRK2 (neurotrophic receptor tyrosine kinase 2): involved in, IBA
